Set: uterine carcinosarcoma
Species: Homo sapiens
Database: Harmonizome dataset DISEASES Text-mining Gene-Disease Association Evidence Scores
Description: A uterine body mixed cancer that has_material_basis_in both endometrial carcinoma and sarcoma. (Human Disease Ontology, DOID_6171)
Set type: disease
Association: gene-disease associations from automated text-mining of biomedical literature
Measurement: association by text-mining

Genes (42):
- CD109 (CD109 molecule)
- FFAR4 (free fatty acid receptor 4)
- PGR (progesterone receptor)
- ERBB2 (erb-b2 receptor tyrosine kinase 2)
- TP53 (tumor protein p53)
- TGFBR3 (transforming growth factor beta receptor 3)
- COX8A (cytochrome c oxidase subunit 8A)
- XRCC2 (X-ray repair cross complementing 2)
- PEG10 (paternally expressed 10)
- ESR2 (estrogen receptor 2)
- TNFRSF21 (TNF receptor superfamily member 21)
- ESR1 (estrogen receptor 1)
- GPER1 (G protein-coupled estrogen receptor 1)
- REEP5 (receptor accessory protein 5)
- GNRHR (gonadotropin releasing hormone receptor)
- SMAD2 (SMAD family member 2)
- JPT1 (Jupiter microtubule associated homolog 1)
- PIK3CA (phosphatidylinositol-4,5-bisphosphate 3-kinase catalytic subunit alpha)
- C1QBP (complement C1q binding protein)
- CSF3 (colony stimulating factor 3)
- EGFR (epidermal growth factor receptor)
- TGFBR1 (transforming growth factor beta receptor 1)
- VEGFA (vascular endothelial growth factor A)
- BMI1 (BMI1 proto-oncogene, polycomb ring finger)
- AFP (alpha fetoprotein)
- PDGFRB (platelet derived growth factor receptor beta)
- DNAI1 (dynein axonemal intermediate chain 1)
- HRAS (HRas proto-oncogene, GTPase)
- NANOG (Nanog homeobox)
- TGFB1 (transforming growth factor beta 1)
- SMAD3 (SMAD family member 3)
- SOX2 (SRY-box transcription factor 2)
- TGFBR2 (transforming growth factor beta receptor 2)
- PAX2 (paired box 2)
- CDH1 (cadherin 1)
- TYMP (thymidine phosphorylase)
- TGFB2 (transforming growth factor beta 2)
- NKX2-1 (NK2 homeobox 1)
- SMAD4 (SMAD family member 4)
- MMP7 (matrix metallopeptidase 7)
- SMUG1 (single-strand-selective monofunctional uracil-DNA glycosylase 1)
- AR (androgen receptor)
